Organism: Homo sapiens
Source: Harmonizome dataset GO Molecular Function Annotations 2015
Set type: molecular function

Genes (24):
PRKAR1B, CNGA2, PRKAR1A, PRKAR2B, PDE2A, PDE4A, RAPGEF4, RAPGEF2, HCN4, CNGB1, POPDC1, PDE4D, POPDC2, PDE4B, CNBD2, HCN3, PRKAR2A, PDE10A, HCN1, CNGA4, PDE3A, HCN2, PDE11A, RAPGEF3

Gene set: camp binding
Interacting selectively and non-covalently with cAMP, the nucleotide cyclic AMP (adenosine 3',5'-cyclophosphate). (Gene Ontology, GO_0030552)
Link: http://amigo.geneontology.org/amigo/term/GO:0030552
